Organism: Mus musculus
Source: Enrichr library JASPAR PWM Mouse 2025
Set type: genes with a predicted binding motif of a transcription factor near the promoter
Resource: https://jaspar.elixir.no/

Genes (2500):
2900026A02Rik, A4galt, Abcb10, Abcb4, Abcd3, Abce1, Abhd10, Abhd11, Abhd3, Acaa1a, Acap3, Acer2, Ackr4, Acot7, Acp7, Actg1, Actn1, Actn4, Actr3, Acvr2a, Adam17, Adam20, Adam22, Adam9, Adamts15,
Adamts18, Adamts19, Adamts3, Adamts1, Adamts9, Adar, Adcy1, Adcy2, Adcy6, Adcy8, Adcy9, Adnp2, Ado, Adora1, Adrb1, Adrm1, Adss2, Afg3l2, Aftph, Agap3, Agl, Ago2, Ago3, Ago4, Agpat3,
Agrp, Ahcy, Ajap1, Ak5, Ak8, Akirin2, Akna, Akr1b1, Akr1b10, Akt1, Akt3, Aldh1a2, Aldh1a3, Aldh5a1, Alg5, Alpk3, Alpl, ALPP, Als2cl, Alyref, Amer1, Amfr, Amigo2, Amigo3, Ammecr1,
Anapc10, Anapc11, Anapc5, Ang, Ank1, Ankib1, Ankrd11, Ankrd2, Ankrd28, Ankrd33b, Ankrd34a, Ankrd44, Ankrd50, Ankrd52, Ankrd9, Anks3, Ankzf1, Ano4, Ano8, Anp32b, Anp32e, Anxa6, Ap1ar, Ap1m2, Ap2a2,
Ap5b1, Apex1, Aph1b, Api5, Aplp1, Aplp2, Apol7a, Apoo, Arf3, Arf4, Arf6, Arfgap3, Arfgef1, Arhgap10, Arhgap21, Arhgap35, Arhgap39, Arhgdia, Arhgef11, Arhgef37, Arhgef7, Arid2, Arid4a, Arih1, Ark2n, Arl4a,
Arnt2, Arpc3, Arsg, Artn, Arx, Ascc2, Ascl1, Ass1, Astn2, Asxl3, Atad2, Atad3a, Atf7, Atg10, Atg16l2, Atg2b, Atg5, Atg9a, Atl2, Atoh1, Atoh8, Atp1a4, Atp1b2, Atp1b3, Atp2a2,
Atp2c2, Atp4b, Atp5f1d, Atp5po, Atp8b1, Atp8b3, Atp8b4, Atpaf2, Atrnl1, Atxn1l, Atxn7l3, AU040320, Aurkaip1, Axl, Azin1, Azin2, B3galt1, B3galt6, B3gat1, B3gnt3, B3gnt9, B4galt2, B4galt5, Baalc, Babam2,
Bacc1, Bad, Bag3, Baiap2, Baiap2l2, Bambi, Barx1, Bax, Baz2b, Bbof1, Bcan, Bcar3, Bcl11b, Bcl2l1, Bcl2l11, Bcl2l12, Bcl6, Bcl7c, Bcl9l, Bcorl1, Bcs1l, Bdp1, Begain, Bend4, Bend6,
Bend7, Bex2, Bhlhe23, Bhlhe40, Bicc1, Bicd2, Bicdl1, Bid, Bloc1s5, Bmal2, Bmp2k, Bmp7, Bmper, Bmpr1a, Boc, BOD1L1, Boll, Bora, Bpnt2, Bptf, Brd1, Brd2, Brd4, Brinp1, Brip1,
Brk1, Brwd1, Brwd3, Btbd1, Btbd9, Bysl, C1d, C1ql1, C1ql3, C1ql4, C1qtnf5, C2cd2, C2cd4c, Cables2, Cacna1b, Cacna1g, Cacna1h, Cacna2d1, Cacng4, Cadps2, Calb2, Calhm6, Calm2, Camk2g, Camk2n2,
Camta1, Cand1, Caprin1, Cpb2, Card10, Card11, Card9, Carmil1, Caskin1, Casp8ap2, Catsper1, Catsperq, Cavin3, Cbln1, Cbx4, Cc2d1b, Ccdc102a, Ccdc106, Ccdc117, Ccdc12, Ccdc194, Ccdc43, Ccdc85b, Ccdc85c, Ccdc92,
Ccdc92b, Cchcr1, CCL21, Ccm2, Ccn3, Ccna2, Ccnd1, Ccne2, Ccni, Ccnk, Ccnl1, Ccno, Cct2, Cct7, Cct8, Cd151, Cd209a, Cd276, Cd2ap, Cd300ld, Cd37, Cd55, Cda, Cdc42bpa, Cdc42bpb,
Cdc42ep1, Cdc42ep3, Cdc42se1, Cdc50b, Cdc5l, Cdc73, Cdh15, Cdh22, Cdk10, Cdk5r1, Cdk5rap2, Cdkn2b, Cdkn2c, Cdkn2d, Cdx1, Cdx2, Cdyl2, Cebpa, Cebpb, Cebpd, Celf5, Celsr1, Celsr2, Celsr3, Cenatac,
Cenpb, Cenpw, Cep131, Cep170, Cep350, Cep41, Cep85l, Cercam, Cerk, Cers1, Cfap300, Cfap99, Cfh, Chac1, Chac2, Chad, Chd3, Chd6, Chdh, Chmp1a, Chst2, Chst3, Chtop, Chuk, Ciao1,
Ciapin1, Cilk1, Cimap1b, Cimap2, Ckap2l, Ckap4, Clasp1, Clasp2, Cldn23, CLDN34, Cldn9, Clec2l, Clip1, Clip2, Clk3, Clock, Clptm1, Clu, Clybl, Cmc4, Cmip, Cmpk1, Cmtm4, Cmtm7, Cmya5,
Cnbd2, Cnbp, Cnih2, Cnksr3, Cnnm1, Cnnm2, Cnot2, Cnot6, Coasy, Cobll1, Cog3, Col11a2, Col13a1, Col18a1, Col23a1, Col26a1, Col5a1, Colec12, COMMD3-BMI1, Commd7, Comtd1, Coq10a, Coq5, Coq9, Corin,
Coro2b, Cotl1, Cox20, Cox4i1, Cox5a, Cox5b, Cpeb2, Cpeb3, Cpeb4, Cplx1, Cpne5, Crabp1, Cracdl, Creb3l1, Creb3l4, Crebbp, Creg2, Crem, Crhr1, Crip2, Crk, Crlf1, Crtac1, Crtc1, Crybg1,
Crybg3, Cryl1, Cs, Csad, Csf1, Csf2rb, Csnk1g2, Cstb, Ctcf, Ctdsp1, Ctps1, Cuta, Cux1, Cux2, Cwh43, Cxcl16, Cyb561, Cyb5r3, Cyb5rl, Ahrr, Cyp24a1, CYP3A5, Cyp46a1, Cyp51, Cyrib,
Cys1, Cysrt1, Cyth2, D5Ertd579e, Dact3, Dand5, Dapk1, Dapk2, Dazap1, Dazl, Dbf4, Dbn1, Dcaf12l2, Dcaf6, Dchs1, Dclk2, Ddhd1, Ddit3, Ddx20, Ddx28, Ddx4, Ddx51, Ddx6, Deaf1, Def6,
Defa6, DEFB132, Dek, Dennd11, Dennd1a, Dennd2a, Dennd2d, Dennd5a, Denr, Des, Dexi, Dgcr8, Dgka, Dgkh, Dhcr24, Dhrs3, Dhx57, Diaph1, Dio3, Dip2a, Dipk2a, Dis3l2, Dlgap2, Dlgap3, Dlgap4,
Dmbx1, Dmrtb1, Dmtf1, Dmtn, Dmxl1, Dna2, Dnaaf2, Dnaaf8, Dnah10, Dnai1, Dnaja2, Dnajb4, Dnajb9, Dnajc2, Dnajc21, Dnajc5, Dnajc7, Dner, Dnm1, Dnmt3b, Doc2b, Dock7, Dok3, Dok5, Dok7,
Dop1a, Dpep3, Dpf1, Dpy19l1, Drc8, Drd1, Drd2, Drgx, Dsc3, Dscam, Dsel, Dspp, Dst, Dtl, Dtnbp1, Dtwd2, Dtx1, Dtx3, Dusp15, Dusp16, Dusp28, Dusp7, Dusp8, Dvl1, Dxo,
Dync1i2, Dync1li2, Dynll2, DYNLT1, E2f1, E2f3, E2f7, E2f8, Ear3, Edem2, Edn2, Eef1g, Eefsec, Eeig2, Efna2, Efnb2, Efr3b, Egfl7, Egln1, Egr4, Ehbp1, Ehd2, Ehd4, Eif1ax, Eif2a,
Eif2b1, Eif3d, Eif4h, Eif5a2, Eif5b, Elavl3, Elavl4, Elf2, Elf4, Elfn2, Elmod2, Elovl7, Elp4, Emc8, Emid1, Emilin3, Eml3, Eml5, Emp2, Emx2, Enah, Enc1, Endod1, Endog, Endov,
Eno1, Enoph1, Enox1, Enthd1, Entpd4, Entpd5, Entrep1, Entrep2, Entrep3, Eny2, Epb41l4b, Ephb2, Epn1, Epop, Epx, Erbb4, Erc1, Erc2, Ercc8, Ermp1, Ern1, Esco1, Esr2, Esrra, Esyt3,
Etf1, Etv5, Evpl, Ewsr1, Exoc8, Exosc3, Exosc8, Eya4, Ezh2, F3, Fa2h, Faap100, Faap24, Faim, Fam110a, Fam120a, Fam135a, Fam171a2, Fam174c, Fam184a, Fam187b, Fam20b, Fam222a, Fam76a, Fam78a,
Fam78b, FAM90A19, Fam98c, FAM9B, Fank1, Far1, Fars2, Fasn, Faxc, Fbn2, Fbxl14, Fbxl16, Fbxl17, Fbxl20, Fbxl3, Fbxl6, Fbxo11, Fbxo21, Fbxo28, Fbxo33, Fbxo45, Fbxo5, Fbxo9, Fbxw20, Fbxw4,
Fbxw7, FCGR2C, Fcho2, Fem1b, Fem1c, Ferry3, Fezf1, Ffar1, Ffar4, Fgd2, Fgf13, Fgf15, Fgf20, Fgfr2, Fibcd1, Fig4, Fiz1, Fjx1, Fkbp10, Fkbp4, Fkrp, Flot2, Flywch2, Fmnl1, Fmo4,
Fnbp1, Fnbp1l, Fndc1, Fndc10, Fndc3b, Fndc4, Fndc5, Fndc9, Fnip2, Fnta, Fosl2, Foxc1, Foxd2, Foxe3, Foxf1, Foxl3, Foxm1, Foxn2, Foxo3, Frat1, Frmd5, Frmd6, Fryl, Fscn2, Fubp1,
Fut4, Fut9, Fxr2, Fxyd7, Fyco1, Fzd10, Fzd2, Fzd4, Fzd5, Fzd9, Fzr1, G3bp1, Gabbr2, Gabpb2, Gabra5, Gabre, Gal3st1, Gal3st3, Galnt14, Galnt15, Galnt18, Galnt2, Galnt3, Galntl6, Gamt,
Garem2, Garre1, Gas2l3, Gas6, Gas7, Gata2, Gata5, Gatd1, Gba2, Gbx1, Gbx2, Gch1, Gchfr, Gcn1, Gde1, Gdf11, Gdf6, Gdf9, Gdnf, Gemin5, Gfod1, Gfra2, Gfra3, Ggct, Ggnbp2,
Ghrh, Gins2, Gipc2, Git1, Gja3, Gjb3, Gjd3, Glis2, Glra1, Gls2, Glt1d1, Gltp, Gmds, Gmeb1, Gmnn, Gna12, Gnai2, Gnaz, Gnb4, Gng5, Gnl3, Gnpda1, Golim4, Golt1a, Gpbp1,
Gpbp1l1, Gpc4, Gpr135, Gpr137b, Gpr153, Gpr173, Gpr19, Gpr25, Gpr26, Gpr62, Gpr63, Gprasp3, Gprin1, Gps1, Gps2, Gpt2, Gpx4, Grhl1, Grhl2, Gria4, Grid1, Grik3, Grik4, Grin3a, Grwd1,
Gsc, Gsc2, Gsg1l, Gspt1, Gstm1, Gsto2, Gstp1, Gstt4, Gsx1, Gtf2h3, Gtf2i, Gtf2ird1, Gtf3c4, Guca2a, Gucd1, Guk1, Gzmb, Gzmm, H1f0, H1f10, H1f2, H2ac4, H2al3, H2bc13, H2bc4,
H2BC5, H4C15, H6pd, Hacd1, Hamp, Hapstr2, Haus4, Haus7, Hbp1, Hck, Hcn4, Hdgfl3, Heca, Hecw2, Hells, Helz, Herc2, Herpud1, Hexb, Hey1, Hibadh, Hic2, Hid1, Higd1a, Hipk1,
Hipk2, Hipk3, HLA-DMA, HLA-DMB, Hlx, Hmbox1, Hmg20a, Hmga2, Hmgcr, Hmgn1, Hmx1, Hnf1a, Hnrnpa0, Hnrnpa2b1, Hnrnpab, Hnrnpr, Hnrnpu, Homer2, Hook2, Hoxa10, Hoxa11, Hoxa13, Hoxa2, Hoxa5, Hoxb9,
Hoxd8, Hpgd, Hpn, Hps4, Hpse, Hs2st1, Hsp90ab1, Hspa2, Hspd1, Hspe1, Hsph1, Htr1b, Htr4, Htr6, Htr7, Htra4, Ica1l, Ier5l, Ifna7, Ifnar1, Ift54, Ift70b, Igf2bp3, Igfbp5, Igsf21,
Igsf9b, Ihh, Ikbkb, Il10rb, Il11ra1, Il31ra, Il6ra, Ilkap, Immp1l, Ing3, Inha, Inhbb, Ino80, Ino80d, Inpp5a, Insig1, Ints1, Ints15, Ints3, Ints7, Ipo5, Ippk, Iqcn, Iqsec1, Irak1,
Irak3, Irf2bp2, Irf2bpl, Irf7, Irgm1, Irs4, Irx1, Irx2, Irx4, Isca1, Ism1, ISOC2, Itga5, Itpa, Jade1, Jade2, Jag1, Jag2, Jak1, Jak2, Jak3, Jazf1, Jkamp, Jmy, Jpt1,
Jpt2, Jup, Kalrn, Kank1, Kank2, Kansl1l, Kat6a, Kazn, Kbtbd13, Kbtbd2, Kcmf1, Kcna5, Kcnc1, Kcnc4, Kcnd2, Kcne5, Kcng3, Kcnh1, Kcnh3, Kcnh4, Kcnh8, Kcnip4, Kcnj12, Kcnj14, Kcnj4,
Kcnmb4, Kcnq3, Kcnq5, Kctd1, Kctd11, Kctd12, Kctd13, Kctd3, Kctd5, Kctd8, Kdelr3, Kdm2a, Kdm6a, Kdm7a, Keap1, KHDC1L, Khdrbs3, Khsrp, Kidins220, Kif13a, Kif15, Kif19a, Kif1b, Kif1c, Kif21a,
Kif23, Kif26a, Kif27, Kif3b, Kifbp, Kifc1, Kiss1, Klf10, Klf13, Klf14, Klf16, Klf6, Klf9, Klhl2, Klhl29, Klk1, Mafa, Kmt2a, Kmt2c, Kmt2b, Kpna4, Kpnb1, Krabd3, Kremen1, Krit1,
Krt16, Krt7, Krt82, KRTAP10-11, KRTAP13-3, Krtap3-3, Krtap4-1, KRTAP4-12, KRTAP4-3, KRTAP4-5, Ksr1, L3hypdh, L3mbtl3, Lama4, Lamc1, Large1, Larp4b, Larp7, Lbx1, Lbx2, Lca5l, Lcat, Lcor, Lcorl, Ldb2,
Ldha, Ldhd, Ldlrad3, Ldlrap1, Lemd1, Lemd3, Leng9, Leprotl1, Lfng, Lgals12, Lgi2, Lhfpl2, Lhfpl3, Lhx2, Lias, LILRB5, Limch1, Limd2, Lin28b, Lin9, Lingo3, Litaf, Llgl1, Lmnb2, Lnpk,
LOC102724023, LOC102724428, LOC107987479, LOC112694756, Lonp1, Lonrf1, Lonrf3, Loxl4, Lpar1, Lrch1, Lrfn3, Lrig1, Lrig3, Lrp12, Lrp1b, Lrp3, Lrp5, Lrp6, Lrpprc, Lrrc10b, Lrrc3, Lrrc3c, Lrrc58, Lrrc73, Lrrc75a,
Lrrc75b, Lrrc8b, Lrrk1, Lsm11, Lsm14b, Lsm6, Lsr, Lta, Ltbp1, Ltbp3, Ltbr, Ltn1, Luc7l2, Ly6h, LY6S, Lyrm4, Lyset, Lyz1, Lzts3, Mab21l4, Macf1, Macir, Maco1, Macrod1, Macroh2a2,
Mafb, Mafg, Magea10, Magi3, Maml1, Man1c1, Man2a1, Man2a2, Map1b, Map2k4, Map2k5, Map3k1, Map3k10, Map3k12, Map3k15, Map3k3, Map3k5, Map3k9, Map4k3, Map4k4, Map4k5, Map7d1, Mapk1ip1l, Mapk4, Mapkapk2,
Mapkapk5, Ebf3, Marchf3, Marchf5, Marchf6, Marchf7, Marchf9, Marcksl1, Mark1, Mark2, Mark4, Marveld1, Marveld3, Masp2, Mast4, Mat2a, Max, Maz, Mb21d2, Mbd4, Mboat1, Lpcat4, Mcat, Mcf2, Mcidas,
Mcm9, Mcoln3, Mcrs1, Mcur1, Mdfi, Mdga2, Med12l, Med13l, Med14, Med20, Memo1, Mesp1, Mettl21a, Mettl23, Mex3a, Mex3b, Mex3c, Mex3d, Mfap1a, Mfap3l, Mfap4, Mfng, Mfsd12, Mfsd6, Mgat4a,
Mgat4b, Mia3, Mib2, Mical1, Micall1, Micos10, MICOS10-NBL1, Micu2, Mier2, Minar1, Mindy4, Mixl1, Mki67, Mlec, Mllt1, Mllt6, Mlxipl, Mmachc, Mmgt1, Mmp17, Mmp21, Mmp28, Mnd1, Mnmip1, Mogat2,
MOGAT3, MORC2, Mosmo, Mospd3, Mpc2, Pfn2, Mpp2, Mpp3, Mpv17l2, Mpz, MRFAP1L1, Mrgprx1, Mrm2, Mrpl12, Mrpl13, Mrpl20, Mrpl34, Mrpl37, Mrpl41, Mrpl43, Mrpl57, Mrps30, Mrps34, Mrps35, Msantd3,
Msantd5, Msl1, Msrb3, Msx2, Mta1, Mtarc2, Mtch1, Mtcl2, Mterf1a, Mtmr1, Mtmr3, Mtmr4, Mtnap1, Mtnr1b, Mtus1, Mtx1, Muc1, Mxd1, Mxd3, Myadml2, Mycbp2, Mycn, Myef2, Myl12a, Myl12b,
Mylpf, Myo15a, Myo1b, Myo1h, Myocd, Myod1, Myom1, Myzap, Mzf1, Mzt1, N4bp1, Naa16, Naaladl2, Nab1, Nab2, Nacad, Nacc1, Nalf2, Nanos1, Nap1l4, Napsa, Nasp, Nat8, Nat8l, Ncdn,
Nckap1, Ncln, Ncoa1, Ncoa6, Ncor2, Ndst1, Ndufa13, Ndufa6, Ndufaf6, Ndufb11, Nebl, Necab2, Nedd4l, Nefh, Negr1, Nell2, Neo1, Neto2, Neu2, Neurod2, Neurog1, Neurog2, Nexn, Nfam1, Nfat5,
Nfatc2ip, Nfe2l2, Nfil3, Nfix, Nfkb1, Nfya, Ngef, Nherf2, Nhsl1, Nipa1, Nipal4, Nkain2, Nkpd1, Nkx2-1, Nkx2-2, Nkx2-4, Nkx3-2, Nkx6-2, Nlrp1a, Nmrk1, Nmu, Noc2l, Nod1, Nol6, Nop56,
Nos1ap, Notch3, Notum, Npdc1, Npepps, Npffr1, Npnt, Nppc, Nprl2, Nprl3, Nptx1, Nptxr, Nr1d1, Nr1i2, Nr2c2, Nr2f1, Nr2f6, Nr4a2, Nras, Nrbp2, Nrg2, Nrg3, Nrip1, Nrip3, Nrp2,
Nrsn2, Nrtn, Nsg1, Nsmaf, Nsmce3, Nt5c3b, Nt5dc2, Ntf5, Ntn3, Ntng2, Nuak1, Nubpl, Nudcd1, Nudt11, Nudt3, Nudt4, Nup153, Nup205, Nutf2, Nxn, Nxph3, Nyap1, Oard1, Oas1b, Obsl1,
Oga, Olig2, Onecut1, Ophn1, Oprd1, OR14C36, Or2ag2, OR2AJ1, Or2h1, Or4c15, Or5b3, OR5P2, OR7E24, OR7G1, Orc3, Osbpl6, Osgep, Ostf1, Otop3, Otub1, Otud7a, Otx1, Ovol1, Ovol2, Oxr1,
P2rx4, P3h4, Pa2g4, Pabir1, Pabpc1l2b, Pacs2, Padi2, Pafah1b2, Paip2b, Pam16, Pan3, Pank2, Pag1, Paqr9, Pard3, Pard6b, Parm1, Parp12, Parvb, Paxx, Pbrm1, Pbx3, Pcbp1, Pcdh20, Pcdha4,
Pcdhb16, Pced1a, Pced1b, Pcgf2, Pcgf6, Pcnx2, Pcsk9, Pdcd2l, Pde10a, Pde1b, Pde7a, Pdf, Pdgfc, Pdha1, Pdhx, Pdik1l, Pdk2, Pdlim7, Pdpn, Pdrg1, Pds5a, Pdzd11, Pdzd2, Pdzd4, Peds1,
Peg3, Pelp1, Pemt, Penk, Per2, Per3, Pex2, Pfkfb3, Pfn1, Pgam2, Pgam5, Pgap1, Pggt1b, Pgm5, Phactr2, Phc1, Phf10, Phf12, Phf13, Phf19, Phf2, Phf21b, Phf3, Phf6, Phip,
Phka1, Phldb1, Phlpp2, Phtf2, Phykpl, Picalm, Piezo1, Piezo2, Pigu, Pik3ca, Pik3cb, Pik3r1, Pik3r3, Pim3, Pink1, Pip4k2a, Pip5k1b, Pip5k1c, Pitrm1, Pitx3, Pja2, Pkdcc, Pkdrej, Pkig, Pkmyt1,
Pkn1, Pkn3, Pkp1, Pla2g12a, Pla2g6, Plagl2, Plbd2, Plcb4, Plcd1, Plce1, Pld3, Pld6, Plec, Plekha2, Plekha3, Plekha5, Plekhf2, Plekhg2, Plekhg6, Plekhm2, Plekho1, Plp2, Plpp2, Plpp4, Plppr3,
Plscr1, Plxna1, Plxna3, Plxnc1, Plxnd1, Pm20d2, Pmepa1, Pmm1, Pnliprp1, Pnma1, Pnma2, Poc1b, Podn, Pofut1, Poglut1, Pola1, Poldip3, Pole, Poli, Polr2e, Polr3h, Pomt1, Porcn, Potefam1, Pou2f1,
Pou6f1, Ppa2, PPAN-P2RY11, Ppfia4, Ppic, Ppm1e, Ppm1g, Ppm1n, Ppp1r13b, Ppp1r1a, Ppp1r26, PPP1R2B, Ppp1r3d, Ppp1r3f, Ppp2r3a, Ppp4r3a, Pprc1, Ppt2, PRAMEF7, Prcd, Prdm15, Prdm16, Prdm4, Prdm8, Prelid3a,
Prelid3b, Prkag2, Prkar2b, Prkca, Prkcd, Prkce, Prkcz, Prkd2, Prkd3, Prkg1, Prkg2, Prkx, Prl, Prmt8, Prob1, Prokr2, Prom2, Proser1, Prph2, Prr16, Prr29, Prr3, Prr35, Prrc2a, Prrg1,
Prrg3, Prrx2, Prss2, Prxl2a, Psd2, Psd4, Psmc2, Psmd7, Psme1, Psph, Ptbp3, Ptchd1, Ptger3, Ptgfrn, Ptgr3, Ptk2b, Ptk7, Ptov1, Ptp4a1, Ptpdc1, Ptpn11, Ptpn2, Ptpn4, Ptpra, Ptpre,
Ptprf, Ptprj, Ptprm, Ptprt, Ptpru, Purb, Purg, Pusl1, Pwwp2b, PWWP4, Pxdn, Pxmp2, Qki, Qpctl, Qtman, Rab11a, Rab11fip1, Rab11fip4, Rab12, Rab14, Rab15, Rab1b, Rab20, Rab22a, Rab24,
Rab28, Rab31, Rab39a, Rab3c, Rab3ip, Rabac1, Rabgap1l, Rabggta, Rabif, Racgap1, Rad21, Rad51ap1, Rad54l2, Rad9b, Rai14, Ralb, Ralgapa1, Ralgps2, Ramac, Ranbp3, Ranbp9, Rap1b, Rap1gap, Rap1gds1, Rapgef4,
Raph1, Rarres1, Rars2, Rasa2, Rasal3, Rasd2, Rasef, Rasgef1a, Rasgrf1, Rasgrf2, Rasgrp1, Rassf10, Rassf2, Rassf3, Rb1, Rbbp4, Rbfox2, Rbks, Rbm15, Rbm26, Rbms1, RBMY1D, Rcn1, Rcc1l, Rccd1,
Rce1, Rcor1, Rdh10, Rdh16, Reck, Reep3, Reep4, Reln, Reps1, Rev1, Rev3l, Rflnb, Rfng, Rfx1, Rfx2, Rfx4, Rfx7, Rgl2, Rgs10, Rgs9bp, Rhbdf1, Rhbdl3, Rheb, Rhno1, Rhobtb2,
Ribc2, Ric1, Rims1, Rims2, Rassf4, Ring1, Rint1, Ripk3, Rmdn3, Rmi1, Rmnd5a, Rnase1, Rnase12, Rnaseh2a, Rnd3, Rnf114, Rnf138, Rnf139, Rnf144a, Rnf149, Rnf180, Rnf183, Rnf19a, Rnf19b, Rnf2,
Rnf207, Rnf208, Rnf213, Rnf214, Rnf216, Rnf217, Rnf227, Rnf26, Rnps1, Rom1, Rora, Rpgrip1l, Rpl14, Rpl15, Rpl26, Rpl28, Rpl3, Rpl36, Rps17, Rps5, Rps6, Rps6ka4, Rps6kb2, Rps7, Rrad,
Rras2, Rrbp1, RSPH3, Rtl6, Rtn4r, Rusc2, Rybp, Ryr2, Ryr3, S100a9, Cabp1, S100pbp, Sack1c, Sall1, Samd4, Samd5, Sap30l, Sapcd2, Sash1, Sass6, Satb1, Saxo6, Sbds, Sbno1, Scaf8,
Scand1, Scap, Scarb1, Scarf2, Scn1b, Scn5a, Scrn1, Scube1, Scube2, Scube3, Scyl1, Sdccag8, Sdf4, Sdhaf2, Sdk1, Sdk2, Sec24b, Sec61b, Sec63, Secisbp2, Sectm1b, Sel1l3, Selenof, Selenon, Sema3f,
Sema4d, Sema6b, Septin5, Septin7, Serp1, SERPINA1, SERPINB1, Serpinb6a, Spic, Sertad2, Setbp1, Setd7, Aig1, Sfr1, Sfxn3, Sgpp2, Sgsm2, Sh2b3, Sh3bgrl2, Sh3glb1, Sh3tc1, Shank3, She, Shisa6, Shisa7,
Shisa8, Shisa9, Shroom2, SIAH1, Siah2, Sidt2, Sik3, Sirpb1a, Sirt2, Sirt7, Six2, Ska3, Ski, Skil, Slc10a7, Slc12a8, Slc13a3, Slc15a4, Slc16a1, Slc16a10, Slc16a6, Slc16a7, Slc18a3, Slc19a1, Dda1, Slc19a2,
Slc22a15, Slc22a17, Slc22a23, Slc22a5, Slc23a1, Slc24a3, Slc24a4, Slc25a15, Slc25a25, Slc25a29, Slc25a30, Slc25a37, Slc25a40, Slc25a47, SLC25A52, Slc27a3, Slc29a2, Slc2a13, Slc2a6, Slc30a1, Slc30a9, Slc33a1, Slc35b3, Slc35e1, Slc35f1,
Slc35f4, Slc35g1, Slc35g2, Slc36a1, Slc38a1, Slc39a11, Slc44a1, Slc44a3, Slc44a5, Slc45a4, Slc49a4, SLC52A1, Slc5a5, Slc60a1, Slc61a1, Slc68a1, Slc6a17, Slc6a20b, Slc6a4, Slc7a1, Slco3a1, SLFN12L, Slk, Sltm, Smad1,
Smad3, Smad4, Smad6, Smad7, Smagp, Smarcd3, Smarce1, Smc1b, Smg5, Smg7, Smim14, Smim29, Smim32, Smim38, Smim44, Smim46, Smox, Smurf1, Smurf2, Snap91, Snrpd2, Sntb1, Sntg2, Snu13, Snx13,
Snx16, Snx18, Snx22, Snx33, Snx5, Soat2, Socs1, Socs2, Socs4, Sorcs1, Sorcs3, Sord, Sorl1, Sos1, Sos2, Sowaha, Sowahb, Sox11, Sox13, Sox14, Sox18, Sox21, Sox3, Sox30, Sox8,
Sp3, Sp7, Sp9, Spast, Spata1, Spata17, Spata18, Spata2, Spcs3, SPDYE21, Speg, Spib, SPIN2B, Spindoc, Spire1, Spns1, Spock1, Spop, Spred1, Sprtn, Spry4, Spryd3, Spsb4, Sptan1, Sptb,
Sqstm1, Srd5a2, Srf, Srfbp1, Srms, Srp54a, Srpk1, Srprb, Srrd, Srrm1, SRRM5, Srsf2, Ss18, Ssr1, Sstr2, Sstr3, SSX4B, St14, ST20-MTHFS, St3gal1, St3gal3, St8sia6, Stac, Stac2, Stag2,
Stard3, Stau1, Stk24, Stk32a, Stk39, Strn3, Stt3b, Stx1b, Stx6, Stxbp1, Stxbp6, Suclg2, Sugct, Sulf2, Sult2a1, Sult4a1, Sumo1, Sumo2, Sun2, Suox, Supt16, Supv3l1, Sv2b, Svep1, Svil,
Svop, Sycn, Sycp3, Sympk, Sync, Syncrip, Syne3, Syngap1, Syngr1, Syngr4, Synj1, Syt12, Syt6, Syt8, Tab2, Tacr1, Taf10, Taf3, Taf4, Taf5l, Taf7l, Tagap, Tanc1, Taok1, Taok2,
Tapt1, Tbc1d10b, Tbc1d22b, Tbc1d25, Tbc1d30, Tbc1d4, Tbc1d8, Tbcc, Tbl2, Tbx18, Tbx2, Tbx21, Tceal6, Tcerg1l, Tcf12, Tcf21, Tcf7, Tcf7l2, Tcfl5, TCL1B, Tcp11l1, Tdg, Tdrd5, Tdrd6, Tdrkh,
Tead1, Tead3, Tektl1, Tenm3, Tent4a, Tent5a, Tent5c, Terb1, Tesc, Tesmin, Tet2, Tex19.1, Tex261, Tex264, Tfap2e, Tgfa, Tgfbr2, Tgfbr3, Thap3, Thoc3, Thop1, Thrb, Thsd4, Thsd7a, Thtpa,
Thumpd1, Tifab, Tigd5, Timcc, Timm50, Timp2, Tle1, Tle3, Tle4, Tlk1, Tll2, Tlx2, Tlx3, Tm2d2, Tm9sf2, Tm9sf3, Tmbim4, Tmed7, Tmed8, Tmem11, Tmem121b, Tmem127, Tmem131l, Tmem132e, Tmem134,
Tmem135, Tmem143, Tmem150a, Tmem151b, Tmem158, Tmem170b, Tmem178, Tmem200a, Tmem200b, Tmem221, Tmem238, Tmem240, Tmem245, Tmem250, Tmem252, Tmem259, Tmem271rt, Tmem42, Tmem50b, Tmem54, Tmem60, Tmem64, Tmem65, Tmem74b, Tmem80,
Tmem98, Tmie, Tmod2, Tmtc1, Tmtc4, Tnfrsf25, Tnk1, Tnks, Tnpo1, Tnrc18, Tnrc6c, Tns2, Tns3, Tomm40, Top2b, Top3a, Topbp1, Tor1a, Tox3, TP53BP2, Tpbgl, Tpm2, Tpra1, Tprg1l, Trabd2b,
Traf3, Trank1, Trappc14, Treh, Trhde, Trim71, Trim9, Trip10, Trir, Trit1, Trmt11, Trmu, Trp53i11, Trp73, Trpc1, Tsen34, Tsg101, Tshz3, Tspan13, Tspan15, Tspan18, Tspan9, Tspo, Tsr1, Tssk6,
Ttc21a, Ttc28, Ttc39b, Ttc7b, Ttc9, Ttl, Ttll13, Ttyh3, Tuba1b, Tubb6, Tug1, Tut4, Twf1, Twist2, Txn2, Txndc11, Txndc16, Tyw1, Uaca, Ubac2, Ube2c, Ube2d1, Ube2n, Ube2q1, Ube2ql1,
Ube2s, Ube2t, Ube2w, Ube2z, Uba52, Ubl3, Ubqln1, Ubr5, Ubtd1, Ubtd2, Uck2, Ucp2, Ugcg, Ugt8a, Ulk2, Unc119b, Unc13a, Unc13d, Unc5a, Unc5b, Unc5d, Upf1, Upk2, Urb2, Usb1,
Usf2, Ush1g, Usp1, Usp12, Usp15, Usp27x, Usp29, Usp32, Usp42, Usp43, Usp47, Usp48, Usp49, Usp8, Ust, UTP14C, Vamp2, Vapa, Vash2, Vat1, Vat1l, Vav2, Vav3, Vcf2, Vdac3,
Vegfc, Vezf1, Vipr2, VN1R5, Vps13d, Vps18, Vps29, Vps36, Vps37a, Vps72, Vrk2, Vsig10, Vsig10l2, Vsir, Vstm2l, Vsx1, Vti1b, Wars1, Wasl, Wdfy3, Wdr33, Wdr41, Wdr45, Wdr45b, Wdr53,
Wdr81, Wdr89, Whr1, Whrn, Wipf1, Wiz, Wnk2, Wnt1, Wnt10a, Wnt2, Wnt2b, Wnt3, Wnt3a, Wnt4, Wnt5a, Wnt7a, Wnt7b, Wtip, Wwc1, Wwp2, Wwtr1, Xkr5, Xpo1, Xpo7, Xxylt1,
Yaf2, Yars1, Ybx1, Ybx2, Ybx3, Yjefn3, Ypel2, Yy1, Zbtb1, Zbtb14, Zbtb18, Zbtb2, Zbtb20, Zbtb21, Zbtb35, Zbtb40, Zbtb41, Zbtb46, Zbtb48, Zbtb7c, Zbtb8a, Zbtb8os, Zc3h14, Zc3h15, Zc3h7a,
Zcchc12, Zcchc14, Zcchc24, Zcchc3, Zcchc8, Zcwpw2, Zdhhc14, Zdhhc17, Zdhhc2, Zdhhc22, Zdhhc23, Zdhhc7, Zdhhc9, Zer1, Zfand2a, Zfand6, Zfc3h1, Zfp142, Zfp148, Zfp185, Zfp24, Zfp260, Zfp280d, Zfp287, Zfp367,
Zfp36l2, Zfp407, Zfp423, Zfp518a, Zfp518b, Zfp523, Zfp593, Zfp618, Zfp64, Zfp687, Zfp704, Zfp740, Zfp746, Zfp775, Zfp787, Zfp865, Zfta, Zfx, Zfyve9, Zglp1, Zhx1, Zic5, Zmym2, Zmym4, Zmym5,
Zmynd15, Zmynd19, ZNF233, ZNF236, ZNF25, ZNF34, ZNF358, ZNF362, ZNF429, ZNF45, ZNF627, ZNF644, ZNF724, ZNF777, ZNF780A, ZNF845, ZNF853, ZNF892, Znfx1, Znrf2, Znrf3, Zscan29, Zyg11a

Set: ZFP961
